Disease: Long-tract signs
Species: Homo sapiens
Database: DisGeNET, all sources
UMLS: C1865903
Class: Finding

Score 0.1 to 0.3 (9):
- A2M (alpha-2-macroglobulin)
- APOE (apolipoprotein E)
- APP (amyloid beta precursor protein)
- GTF2E2 (general transcription factor IIE subunit 2)
- HFE (homeostatic iron regulator)
- MPO (myeloperoxidase)
- NOS3 (nitric oxide synthase 3)
- PLAU (plasminogen activator, urokinase)
- TNFRSF11A (TNF receptor superfamily member 11a)
